hsa-miR-217
Homo sapiens, miRecords validated targets

Validated targets (3):
- IRS1 (insulin receptor substrate 1): PMID 19502786
- KRAS (KRas proto-oncogene, GTPase): PMID 20675343
- NR4A2 (nuclear receptor subfamily 4 group A member 2): PMID 19885849
